Organism: Caenorhabditis elegans
Source: ChIP-Atlas target genes
Method: ChIP-seq peaks within 1 kb of the transcription start site, averaged over public experiments; at most 1,000 genes are listed

Genes ranked by mean peak score (1000):
cdc-48.1, fbxb-58, R09E12.9, C06A1.6, rpl-3, mog-4, rpl-35, rpl-15, K11H12.8, K11H12.1, Y17G9B.5, rpl-18A, cyc-2.1, C26H9A.3, T27A8.7, ins-39, tasp-1, rnf-113, K01G5.10, iff-2, F54C9.14, C55C3.8, ska-3, rps-12, spcs-3,
K12H4.5, K12H4.3, Y80D4G.2, ZK1248.17, H41C03.3, set-21, rpl-7A, puf-9, atat-2, K12H4.6, trf-2, clec-9, egg-5, eelo-2, set-16, drr-2, Y62E10A.3, rps-20, ekl-4, his-37, C50F4.6, F39E9.14, cmtr-1, cox-5A, tag-340,
nhl-2, T24D8.6, bop-1, rpl-37A, K08F11.1, ins-13, rps-3A, ifet-1, rpl-12, lin-54, rpa-2, W09C5.12, Y57G11C.8, rps-19, hsr-9, Y105E8A.14, Y39B6A.43, sre-47, serp-1.1, sec-61.G, K08D8.1, F32D8.7, F32D8.13, K08D8.6, mig-5,
cct-1, nhr-238, rpl-11.2, Y41D4B.4, rps-28, W01G7.4, rpb-11, tra-3, nspg-9, dld-1, B0511.11, nlp-4, F59C6.18, ntl-11, Y53C12A.6, Y53C12A.11, wee-1.3, Y57G11C.1130, nrde-2, atad-3, srbc-59, nduc-2, Y71H2AM.20, cox-6B, cnk-1,
lgc-26, Y20F4.8, fbxa-75, rfc-4, eef-1A.1, eif-3.C, eef-1G, ctf-4, icd-2, frm-5.2, tba-1, cox-5B, hsp-1, wip-1, larp-1, tba-2, C47B2.2, wwp-1, Y75B8A.23, tim-1, ntl-2.1, scpr-1, gpap-1, clec-196, vha-8,
C17H12.2, vig-1, Y105C5A.1272, Y105C5A.1268, rps-15, F36A2.9, mcrs-1, atp-1, hsp-90, C47E8.4, C47E8.11, col-72, prp-19, K10D2.5, emb-1, smgl-1, clc-23, W03C9.5, rab-7, mex-1, rpn-3, hsp-110, vps-39, eif-3.B, srz-32,
pqn-51, K11D12.14, cdk-7, bag-1, supr-1, dnj-28, ttc-7, ddp-1, ZC204.13, ndk-1, cert-1, fust-1, rgs-8.2, Y55F3AR.2, cct-8, nra-2, lin-53, sym-4, gmps-1, cap-2, rps-15A, polh-1, F25D1.5, sco-1, C01F1.6,
T07A9.14, rps-24, snr-4, F17E5.2, rgs-8.1, rpl-22, ify-1, cyp-34A9, rps-23, dpm-3, rab-14, nipi-3, srh-246, Y87G2A.18, Y87G2A.1, asp-19, F08G2.5, eef-2, clsp-1, malt-1, ceh-38, Y39G8B.2, cbp-1, fbxl-2, F36A2.7,
nhr-178, Y54G11A.9, Y54G11A.17, elof-1, lin-7, Y22D7AL.10, trap-3, sec-61.B, hsp-60, F53A3.7, rml-4, dpy-23, F54D5.9, dnj-13, ubql-1, pdi-3, bet-2, hsp-12.3, F38E11.9, rab-18, par-2, kbp-4, ndua-8, Y54F10AM.15, rbc-2,
B0205.9, hsp-3, eel-1, C15H9.5, trap-2, ile-2, glit-1, dnj-14, Y51B9A.5, Y1A5A.1, eef-1A.2, C36E8.6, epg-9, gst-27, gst-26, Y71G12A.5, tub-2, cpsf-1, cpt-2, C08F8.9, wapl-1, htz-1, W03F8.4, lam-1, F44E5.4,
ZC506.1, hmgs-1, F25B4.4, wdr-23, sti-1, ppm-2, nhr-237, ZK1053.2, vps-32.1, icd-1, C56C10.7, Y39E4B.6, rps-10, tmem-39, str-52, srbc-20, vps-51, lin-35, Y54G11A.2, Y53F4B.9, Y53F4B.11, pdhk-2, F48A11.4, F02E9.5, fbxa-90,
efl-1, T26A8.4, pdtf-1, drap-1, Y77E11A.7, jtr-1, wrt-5, pcn-1, mes-2, tmie-1, srz-62, hex-3, fbxb-85, rps-16, mut-15, fib-1, F53C11.5, M02F4.2, F44E7.4, B0284.3, rpl-28, zfyv-19, mrpl-49, epg-7, haf-3,
F57A10.2, cept-2, vha-12, F27C1.2, atp-3, epn-1, exos-3, R11.4, nosr-1, let-70, klc-1, atg-7, ash-2, Y57G11C.3, mrps-7, spc-1, sec-15, C28G1.2, C34C12.8, dnj-9, zfp-3, Y62F5A.12, plrg-1, ppm-1.A, lin-9,
Y23H5B.3, vha-1, sqv-3, Y59A8B.24, imb-3, set-4, rpsa-1, rbg-3, B0393.8, fau-1, rpl-39, C26F1.3, Y18D10A.4, vps-60, F41E6.15, C52E2.3, C52E2.2, rpl-5, col-38, swp-1, rpl-23, miz-1, rpl-35A, farl-11, mtm-3,
zip-2, tos-1, mrps-21, jmjd-1.2, F29B9.11, rsl-24D1, F13H8.2, mrpl-55, klp-6, rsp-4, ndx-6, M03C11.3, hat-1, T24B8.3, Y8A9A.2, spas-1, mfsd-13.1, imb-1, F46H5.2, T13G4.4, mrpl-15, T28B8.1, sec-3, slrp-1, smg-8,
pfd-1, F01G4.6, F09E10.1, tomm-20, glr-6, kel-3, uggt-1, ztf-7, his-9, his-26, his-25, his-14, his-13, his-10, rocf-1, pqn-71, eef-1B.1, aco-2, vps-22, C27F2.9, top-2, npp-3, ndab-2, unc-85, nhr-142,
F44E7.9, prp-40, clu-1, syf-2, seip-1, K04G7.1, sqd-1, ubc-6, nra-3, aka-1, F13C5.2, rpl-6, imp-2, enpl-1, pabp-2, marc-3, F09E5.3, vps-72, C17E4.11, agt-2, C04A11.5, C01G10.7, ahsa-1, sdc-2, jun-1,
C16D2.1, haf-9, Y71A12B.12, ndub-8, cup-14, mans-3, maa-1, C18D11.3, rpl-9, lpd-7, rsp-2, rsp-1, chmp-7, R04E5.9, cnnm-2, T10B5.4, pkhm-2, hst-2, cct-7, F09G2.2, C42D4.13, srlf-7, attf-2, rpl-41.2, rpl-41.1,
gnrr-1, tre-1, dad-1, cyc-1, usp-14, fdx-2, Y73F8A.26, pak-2, C45B11.9, C45B11.8, Y47H10A.4, scpl-3, prp-8, bath-42, sac-2, rpl-31, spat-1, F57C2.5, R186.8, R186.3, lin-46, klp-13, asb-2, simr-1, F20D12.12,
czw-1, C06A5.3, rps-27A, F35F10.1, arrd-19, F07H5.13, tsr-2, set-26, famh-136, swsn-3, lnkn-1, C14A11.9, taf-12, rfp-1, R05D3.8, T02E1.2, snrp-40.1, F08G12.3, hlh-11, xbp-1, eif-3.E, B0511.17, dnsn-1, C24H12.4, nfki-1,
mrpl-37, lin-38, cct-6, alh-9, rpl-13, cgh-1, C07H6.9, sap-140, W02D3.4, W02D3.13, ufd-2, C53H9.4, egl-30, rcat-1, mdt-19, F08F3.8, apb-1, acl-6, T23F6.3, rbd-1, Y43B11AR.3, unc-108, rps-4, mekk-3, lgg-2,
pdi-6, aipl-1, wshc-2, tbc-14, T24E12.13, sor-3, C53C11.4, spe-15, rps-13, nfx-1, lin-66, Y53F4B.39, npp-8, nhr-49, nhr-47, dnj-19, ecps-1, atx-2, T23H2.3, sdz-19, npp-12, K04B12.2, jhdm-1, maph-1.1, sucl-1,
vdac-1, R05G6.5, ugt-24, exo-1, C49A9.6, nhr-135, kin-29, rpl-36A, nuo-1, K11D2.4, C09H10.4, nhr-256, mrck-1, mcd-1, C18B12.4, hrpk-1, Y53C12B.1, nos-3, Y41D4A.6, Y41D4A.4, rps-3, sna-3, citk-1, fbxa-83, F58D5.5,
F55G7.1, srv-21, chd-7, sdha-1, F40E3.3, eif-2Bgamma, thum-1, rsp-6, C33H5.13, acs-13, pole-3, nduf-2.2, dlc-1, rpl-14, mec-6, mrpl-28, sms-2, rme-4, tmem-107, rps-26, aakg-5, Y48A6C.4, sup-35, ndc-80, col-2,
mek-5, C37A2.8, usp-4, Y94H6A.3, otub-2, ZC13.1, spk-1, rpl-38, rheb-1, rae-1, B0464.9, nhr-58, C04C11.25, ZK1010.2, ubq-2, frg-1, F21C10.10, ucr-2.2, M04B2.4, K08F4.3, gtbp-1, glt-3, C27C12.4, C27C12.1, zip-3,
nfm-1, npp-14, cel-1, sec-24.1, Y57E12AL.6, Y57E12AL.1, pde-12, mdt-6, aqp-9, mdt-26, ftt-2, pqn-59, cebp-1, ahcy-1, W03H9.2, wve-1, R06C1.4, cye-1, cts-1, D2024.5, D2024.4, cap-1, unc-23, nrde-4, vha-15,
rpl-7, rab-11.1, phip-1, F40B5.2, F38A5.2, dnj-11, cids-2, Y43F8C.3, lig-4, akap-17A, clk-2, C07H6.2, pkc-3, tif-1A, col-85, ZK1098.12, unc-16, T26G10.1, Y71G12B.30, tmed-10, rps-21, nhr-291, chaf-2, lgg-1, mtx-1,
dnj-12, aagr-3, F59B1.8, rpl-13A, lias-1, swsn-7, natc-1, dnj-22, akt-2, fbxc-30, fbxc-29, C26B2.7, W09G10.9, C37C3.9, C37C3.2, C37C3.18, set-25, K02A6.3, spin-4, rsp-3, C14B9.3, C03B1.10, crt-1, C43G2.3, F16G10.6,
cacn-1, pir-2, eat-16, Y39B6A.5, Y25C1A.8, nbs-1, T27A3.8, smu-1, rps-17, Y59E9AL.36, nbet-1, C36B1.9, pqn-70, myrf-1, spcs-2, nhr-57, mrg-1, T22D1.18, ruvb-2, cdc-6, acin-1, trm-2A, ift-43, fut-3, T13C5.6,
rpl-4, C14F11.7, B0041.8, gex-3, zip-1, W01A11.1, nucb-1, ZK1290.5, T13B5.9, C06B3.7, C06B3.6, hel-1, C26D10.4, pbs-1, K08D12.3, H05C05.2, anmt-2, nhx-5, E01G4.3, elk-2, crh-1, scl-2, ugt-20, tbb-1, sri-5,
rsr-1, rib-2, C34E10.12, C34E10.10, atp-2, arp-1, pfs-2, kin-4, agl-1, act-4, F09E5.8, smc-5, lin-59, snrp-3, smr-1, rpl-27A, rplp-1, phb-1, mpk-2, T10B5.3, mig-38, F40F11.3, ucr-2.1, srh-2, nmat-1,
tag-65, ccz-1, acs-2, aak-2, C06A6.2, C04A2.15, dnbp-1, eat-6, rpn-11, mif-4, K07D4.2, ipla-6, Y38E10A.24, Y38E10A.22, enee-1, edc-4, cyn-3, F53H4.4, csb-1, C05C10.3, T27E9.2, col-181, abcf-2, C09G1.2, Y41C4A.9,
Y41C4A.11, tag-267, tag-266, elb-1, R13A5.7, Y71F9AL.9, rpl-10a, R04F11.5, R04F11.2, pud-2.2, pud-1.2, pud-1.1, daf-14, gob-1, zip-9, lelo-2, imb-2, F17C11.26, D2096.7, glo-4, rbr-2, T06D8.9, rpn-9, rab-5, nmat-2,
madd-3, dhhc-3, kin-19, exos-8, nhr-1, nsf-1, myrf-2, gst-20, ccar-1, adr-1, R08F11.1, jmjd-2, hrpu-2, srbc-3, spd-5, npp-6, F56C9.10, pud-2.1, hyls-1, hpo-9, Y54G11A.7, dhs-25, D1005.4, D1005.10, unc-14,
pqn-21, sym-3, pab-2, ivns-1, atg-9, ima-2, nhr-48, din-1, try-3, cyp-29A2, best-9, twk-5, Y57G11C.22, mai-2, B0546.4, Y111B2A.12, vps-25, epc-1, prcc-1, gei-4, C39E9.12, gldi-8, Y48G8AL.7, tag-325, sma-9,
rpl-17, nola-3, kin-14, F47D12.9, aps-3, eif-3.J, Y39A1A.22, Y39A1A.21, Y39A1A.20, mrpl-12, hsp-25, Y47D3A.1, pola-1, nhr-255, pafo-1, R10A10.1, pinn-1, Y48A6B.3, W01D2.3, gsp-2, fipr-17, Y53G8AL.3, hrpa-1, F22D3.4, brc-1,
gpb-1, F44E5.17, lin-23, cdk-5, ZK892.3, nlt-1, mif-3, F13G3.10, dgat-2, cytb-5.1, nduf-11, K02C4.2, daf-22, rpl-23A.2, C34B7.1, sem-5, M162.15, fzr-1, mcm-3AP, siah-1, egas-1, spig-18, hsp-6, C37H5.5, pin-2,
vbh-1, mrpl-17, lsy-13, gtsf-1, srpa-68, srh-16, nhr-205, ben-1, unc-112, F17H10.1, T17H7.7, ppm-1.G, dagl-2, alh-11, nurf-1, mrps-28, M163.8, M163.11, kbp-3, gfi-3, T07A9.12, kgb-1, F33H2.8, F33H2.3, thoc-7,
rpl-29, B0513.4, mak-2, lpd-2, let-611, cebp-2, xnd-1, madf-11, C09B7.2, wdr-37, fbxl-4, fbxa-221, rbm-39, atg-3, F09E5.11, bmy-1, gclm-1, sfxn-1.5, pcyt-2.1, ipla-3, hpr-17, F32A11.1, zak-1, prx-1, mgrn-1,
gcy-33, cpr-9, vha-16, tag-30, T14B4.9, T14B4.3, let-92, ech-2, amt-4, Y62H9A.7, cdc-14, C17G10.13, srz-97, clec-57, W08E3.4, snr-2, pqn-39, mbk-1, F42A10.5, abcf-3, unc-116, met-1, C43E11.12, Y97E10AR.1, R12C12.9

Factor: nhr-77 (Nuclear hormone receptor family member nhr-77)
